GO term: heparanase activity
Species: Canis lupus familiaris
Database: Gene Ontology annotations
Description: Catalysis of the endohydrolysis of (1->4)-beta-D-glycosidic bonds of heparan sulfate chains in heparan sulfate proteoglycan.
Identifier: GO:0030305
Parent terms: is a hydrolase activity, hydrolyzing O-glycosyl compounds
Aspect: molecular function
Evidence codes: IEA electronic annotation

Genes annotated directly (1):
- HPSE (heparanase): enables, IEA
